negative regulation of lymphocyte differentiation
Rattus norvegicus, Gene Ontology annotations

Any process that stops, prevents, or reduces the frequency, rate or extent of lymphocyte differentiation.

Identifier: GO:0045620
Synonyms: down regulation of lymphocyte differentiation; down-regulation of lymphocyte differentiation; downregulation of lymphocyte differentiation
Parent terms: is a regulation of lymphocyte differentiation; is a negative regulation of lymphocyte activation; is a negative regulation of leukocyte differentiation
Regulates: negatively regulates lymphocyte differentiation
Child terms with annotated genes: negative regulation of natural killer cell differentiation (5); negative regulation of B cell differentiation (4); negative regulation of T cell differentiation (57)
Aspect: biological process
Evidence codes: ISO sequence orthology

Genes annotated directly (1):
- Fbxo7 (F-box protein 7): acts upstream of or within, ISO

Further genes annotated to more specific terms (66):
Anxa1, Ascl2, Bcl6, Bmp4, Cbfb, Cd44, Cd69, Cd74, Cdkn2a, Ctla4, Dtx1, Erbb2, Fgl2, Flt3, Foxj1, Foxp3, Gli3, Hlx, Hmgb1, Hmgb3, Hspb1, Id2, Ifnb1, Ifnl1, Ihh,
Il2, Il4, Il4r, Irf1, Jak3, Lag3, Lgals1, Lilrb4, LOC134485743, Loxl3, Mdk, Mir21, Mir30b, Nfkbid, Nrarp, Pf4, Pglyrp1, Pglyrp2, Pglyrp3, Pglyrp4, Prdx2, Ptpn2, Rag2, Rc3h1, Rc3h2,
Runx1, Runx3, Sfrp1, Shh, Slc4a2, Smad7, Socs1, Socs5, Stat5a, Tbx21, Tmem131l, Tnfsf18, Tnfsf4, Zbtb7b, Zc3h12a, Zc3h8
